# regulation of circadian sleep/wake cycle, sleep

Organism: Danio rerio
Source: Gene Ontology annotations
Aspect: biological process
Evidence codes: IDA direct assay; IMP mutant phenotype

Any process that modulates the frequency, rate or extent of sleep; a readily reversible state of reduced awareness and metabolic activity that occurs periodically in many animals.

Genes annotated directly (2):
- parp1 (poly (ADP-ribose) polymerase 1): involved in, IDA PMID:34798058
- tgfa (transforming growth factor, alpha): involved in, IMP PMID:31763451

Further genes annotated to more specific terms (1):
- npy (neuropeptide Y)

Identifier: GO:0045187
Synonyms: regulation of sleep
Parent terms: is a regulation of circadian sleep/wake cycle
Regulates: regulates circadian sleep/wake cycle, sleep
Child terms with annotated genes: positive regulation of circadian sleep/wake cycle, sleep (1)
